Organism: Homo sapiens
Source: ChEA3 tissue library, urinary
Content: genes co-expressed with the factor in samples of this tissue

Co-expressed genes (300):
MEX3A, TGIF2, COL26A1, PLEKHG4B, ZNF423, SLIT1, SPSB4, PLEKHG2, EHMT2, HOXD11, MDK, RCOR2, GPR173, PIANP, FBN3, SLC32A1, EFS, COL9A1, NR2F1, UNCX, BRSK1, HOXD10, UNC5C, COL2A1, ETV4,
B4GALNT4, TCF7L1, AUTS2, WASF3, CNTFR, SYNGAP1, KCNN1, TEAD2, BCL7A, LRP4, LRRC4B, EYA1, FAM171A2, PLPPR3, ST8SIA2, MAGED4B, EFNB3, CCDC88C, CACHD1, FGD1, SSBP3, ROR2, YPEL1, GOLGA2P7, BAHCC1,
TRIM45, EMID1, SIX2, MARCKSL1, CHRNA7, ZCCHC3, PKDCC, LYPD1, ZMYM3, KMT5C, ADGRL1, UNK, SMO, SIX5, NNAT, DGKK, EVL, WT1, PDCD7, BMPER, ZBTB5, HOXC4, CDH20, CRIPTOP7, SMARCD1,
ZNF516, TTC24, SPTB, PPP2R3B, H1-10, BMP7, BCL9, NFATC4, PAX2, ARHGAP33, IL17RD, SOX12, ATAT1, RRP7BP, DLG4, PLCG1, SRF, STMN1, ILF3, ECEL1, SAMD11, TTC28, CECR2, PRR36, MSI1,
C20orf96, JUND, NASP, GDNF, DISP3, NPIPA1, COL13A1, DPP10, TSC2, EMILIN3, CBX2, ANO8, LMX1B, WNK2, RTL5, MSL1, SELENOV, PTK7, PTOV1, KCNH2, MAML1, CCDC74B, HOXA5, AKAP8L, KLHL14,
GTF2IRD1, NCAM1, FBLN7, MFAP2, TSPOAP1, TCF3, ZNF496, REC8, ZBTB12, DNMT3A, SEMA4C, DENND5B, LUC7L, ZNF385C, CTXN1, PABPN1, HOXC5, KLHL25, MEOX1, ACIN1, MEX3B, PATZ1, APBA2, GIGYF1, FOXC2,
USP42, STOX2, UNC5B, MACROH2A2, IGDCC3, MATCAP1, GPC2, DVL2, TJAP1, ADGRG2, HOXC6, IP6K2, PBX2, CROCC, ROBO2, DPYSL4, CDAN1, CDH24, KCNAB3, PCDH15, SFPQ, HNRNPA0, C2CD4C, ARID1A, GDF11,
RNF44, ITGA8, SBK1, SMARCD3, USP49, CACNB3, ZNF74, SEPTIN6, DMRT3, HOXA3, TENM4, SOBP, HOXB5, RP11-1212A22.4, SAMD1, LPAR2, AFF3, AC009336.19, ANKRD13B, JPH4, NEO1, BOC, ATXN7L2, MEIS1, MTA1,
SHD, VANGL2, NLGN2, GOLGA6L9, MMP23B, PRTG, DCC, WDR86, FGF17, ZNF300, BRD1, GNB3, PI4KAP2, FAM193B, SMARCA4, CPXM1, ZNF251, DNM1, GABBR1, SHC2, NREP, CBX8, EBF4, BRD3, PCBP4,
TMEM100, SCUBE3, MPPED1, ZSCAN1, COL9A2, DCHS2, C1QTNF4, USP22, ITM2C, AC138969.4, ING1, HOXD4, MYO15A, SSBP4, RP11-440D17.2, SAFB, DBN1, PRDX3P3, PHF21B, CHRND, FUS, GGA1, SHISA8, GLI2, NARF,
FAM53C, ID4, JUN, RP11-57G22.1, HOXC10, CRACD, MEX3D, FZD2, COPG2, GPC3, CRTC1, PACS2, DTX3, CNIH2, DCAF15, PCED1A, NR2F2, COL11A2, CNTNAP2, QRICH2, CDON, INPP5F, CDH7, SOX8, ATN1,
SF1, CEP131, HOXD9, CTB-50L17.10, NOVA1, RFX1, PSD2, MAP2K7, CACNB1, ELAVL4, RANBP3, CUX2, ZNF517, VSTM2B, ZDHHC8BP, TUBB2B, ZC3H18, CHTF18, ZNF362, UNC119, LIG1, NPAS4, SFSWAP, AGER, DOC2B

Transcription factor: KDM2B (lysine demethylase 2B)
